microRNA set: external side of plasma membrane (GO:0009897)
Species: Gallus gallus
Database: miEAA, GO Annotations indirect mature

microRNAs (1):
gga-miR-146b-3p
